Organism: Homo sapiens
Source: Alliance of Genome Resources disease annotations
Evidence codes: IAGP association of genotype and phenotype; IEA electronic annotation

Associated genes (2):
- ARHGAP29 (Rho GTPase activating protein 29): implicated via orthology, IEA based on Arhgap29 (Mmu)
- TP63 (tumor protein p63): implicated, IAGP PMID:15324320; IAGP PMID:11462173; IAGP PMID:25983622; 1 more

Disease: EEC syndrome
A syndrome characterized by ectrodactyly, ectodermal dysplasia, and orofacial clefts (cleft lip-palate).
Identifier: DOID:0060782
Synonyms: cleft lip-cleft palate-lobster claw deformity syndrome; ectrodactyly-cleft lip/palate syndrome; ectrodactyly, ectodermal dysplasia, and cleft lip-palate syndrome; ectrodactyly-ectodermal dysplasia-clefting (EEC) syndrome; ectrodactyly-ectodermal dysplasia-clefting syndrome; Rudiger syndrome 1
Parent terms: is a autosomal dominant disease; is a ectodermal dysplasia; is a syndrome; is a cleft palate; is a cleft lip
Child terms with annotated genes: ectrodactyly, ectodermal dysplasia, and cleft lip-palate syndrome 3 (1)
